Organism: Bos taurus
Source: Gene Ontology annotations
Aspect: biological process
Evidence codes: IEA electronic annotation; ISS sequence or structural similarity

Genes annotated directly (2):
- APOC2 (apolipoprotein C2): involved in, ISS
- PICALM (phosphatidylinositol binding clathrin assembly protein): involved in, IEA

Further genes annotated to more specific terms (8):
WDR54, ANKRD13D, LRPAP1, SDCBP, ANKRD13A, UBQLN2, UNC119, ANKRD13B

GO term: negative regulation of receptor-mediated endocytosis
Any process that stops, prevents, or reduces the frequency, rate or extent of receptor mediated endocytosis, the uptake of external materials by cells, utilizing receptors to ensure specificity of transport.
Identifier: GO:0048261
Synonyms: down regulation of receptor mediated endocytosis; down-regulation of receptor mediated endocytosis; downregulation of receptor mediated endocytosis; negative regulation of receptor mediated endocytosis
Parent terms: is a negative regulation of endocytosis; is a regulation of receptor-mediated endocytosis
Regulates: negatively regulates receptor-mediated endocytosis
Child terms with annotated genes: negative regulation of receptor internalization (7); negative regulation of clathrin-dependent endocytosis (2)
